Organism: Candida parapsilosis CDC317
Source: Gene Ontology annotations
Aspect: biological process
Evidence codes: IEA electronic annotation

Genes annotated directly (1):
- IMH3 (IMP dehydrogenase): acts upstream of or within, IEA

Further genes annotated to more specific terms (19):
YNK1, atp9, atp6, ADE17, CPAR2_208360, ADE1, ADE6, ATP2, atp8, APT1, NPT1, CPAR2_600210, ADE13, ADE5,7, CPAR2_202640, ADE12, ADE2, CPAR2_211870, CPAR2_207220

GO term: purine nucleotide biosynthetic process
The chemical reactions and pathways resulting in the formation of a purine nucleotide, a compound consisting of nucleoside (a purine base linked to a deoxyribose or ribose sugar) esterified with a phosphate group at either the 3' or 5'-hydroxyl group of the sugar.
Identifier: GO:0006164
Synonyms: purine nucleotide anabolism; purine nucleotide biosynthesis; purine nucleotide formation; purine nucleotide synthesis
Parent terms: is a purine nucleotide metabolic process; is a nucleotide biosynthetic process; is a purine-containing compound biosynthetic process
Child terms with annotated genes: purine ribonucleotide biosynthetic process (15); NAD+ biosynthetic process (4); purine nucleotide salvage (2)
